Organism: Macaca mulatta
Source: Gene Ontology annotations
Aspect: biological process
Evidence codes: IBA biological aspect of ancestor; IEA electronic annotation

Genes annotated directly (4):
- ALOX12B (arachidonate 12-lipoxygenase, 12R type): involved in, IBA; IEA
- ALOXE3 (arachidonate lipoxygenase 3): involved in, IBA; IEA
- CYP4A11 (cytochrome P450 family 4 subfamily A member 11): involved in, IBA
- CYP4A45 (cytochrome P450 family 4 subfamily A member 45): involved in, IBA

Genes annotated directly: involved in, IEA (6):
ALOX12 ALOX15 CYP2J2 GSTM4 GSTP1 PNPLA8

GO term: linoleic acid metabolic process
The chemical reactions and pathways involving linoleic acid, an unsaturated omega-6 fatty acid that has the molecular formula C18H32O2.
Identifier: GO:0043651
Synonyms: linoleic acid metabolism
Parent terms: is a long-chain fatty acid metabolic process; is a unsaturated fatty acid metabolic process; is a olefinic compound metabolic process
